Organism: Macaca mulatta
Source: Gene Ontology annotations
Aspect: biological process
Evidence codes: IBA biological aspect of ancestor; IEA electronic annotation

Genes annotated directly (2):
- SGPP1 (sphingosine-1-phosphate phosphatase 1): involved in, IBA
- SGPP2 (sphingosine-1-phosphate phosphatase 2): involved in, IBA; IEA

Genes annotated directly: involved in, IEA (4):
NAAA, PLPP1, PLPP3, SPHK1

Further genes annotated to more specific terms (12):
- SPTLC3 (serine palmitoyltransferase long chain base subunit 3)
- ASAH1 (N-acylsphingosine amidohydrolase 1)
- ACER3 (alkaline ceramidase 3)
- SPTLC2 (serine palmitoyltransferase long chain base subunit 2)
- GBA1 (glucosylceramidase beta 1)
- ACER2 (alkaline ceramidase 2)
- AGK (acylglycerol kinase)
- ACER1 (alkaline ceramidase 1)
- SPHK2
- SPTLC1 (serine palmitoyltransferase long chain base subunit 1)
- SPTSSA (serine palmitoyltransferase small subunit A)
- ASAH2 (N-acylsphingosine amidohydrolase 2)

GO term: sphingosine metabolic process
The chemical reactions and pathways involving sphingosine (sphing-4-enine), trans-D-erytho-2-amino-octadec-4-ene-1,3-diol, a long chain amino diol sphingoid base that occurs in most sphingolipids in animal tissues.
Identifier: GO:0006670
Synonyms: (4E)-sphing-4-enine metabolic process; (4E)-sphing-4-enine metabolism; sphing-4-enine metabolic process; sphing-4-enine metabolism; sphingosine metabolism
Parent terms: is a diol metabolic process; is a sphingoid metabolic process
Child terms with annotated genes: sphingosine biosynthetic process (13)
